Transcription factor: TSHZ1 (teashirt zinc finger homeobox 1)
Species: Homo sapiens
Database: ChEA3 tissue library, liver
Content: genes co-expressed with the factor in samples of this tissue

Co-expressed genes (300):
AR, SLC6A1, PPARA, ST6GAL1, TFR2, CGNL1, PHLPP1, ATP2B2, SLC30A10, MAF, SLC16A2, MASP1, LDLRAD4, PURA, KLHDC10, ALDH5A1, F9, GC, NFIC, IQSEC1, A1CF, DHTKD1, NNT, CPN2, SARDH,
SALL1, CYP4A11, ACACB, SRD5A1, XDH, EHHADH, ANKH, CFH, ZCCHC2, SLC38A4, KANK1, C2, SIK2, MAT1A, LARGE1, RAPH1, ABCA6, RXRA, CREBL2, F5, MPDZ, SAP30L, NFIA, KCTD3, DMGDH,
ABAT, KLF12, IQGAP2, PBLD, SORBS2, HMGCS2, PIPOX, C3, C1R, FMO4, C6, HAO1, TMT1A, ALDOB, AQP9, KNG1, CAMK1D, HNF4A, C1RL, PIK3R1, C1S, MAN1C1, GYS2, ENTPD5, BHMT2,
MIA3, SORL1, C8B, LRRC3, CBX7, DPYS, ACADSB, CYP4A22, PAH, ABCG8, WWP1, CYP8B1, FMR1, SHMT1, ADH1C, ANKHD1, OGDHL, SERPIND1, HSD17B4, PRG4, ITIH2, BAAT, GPAM, TIPE1, FMO3,
ACSM2A, APOL6, C4A, GGCX, DEPDC5, ABCC6, CYP4F3, CYP4V2, GNE, ADH6, FMO5, ACOX1, PEX19, ARID4A, ABCB11, KLKB1, KCND3, PSD4, XYLB, PCCA, ABCC9, MTMR10, TSHZ2, LRP5, CYP27A1,
GPLD1, ITIH1, RORC, RETSAT, MCCC2, DENND11, SETD7, SLC2A2, HJV, VWA8, ZKSCAN1, MOGAT2, PANK1, CFHR5, G6PC1, KIAA1671, SLC47A1, EPHX1, F7, NR5A2, FAM8A1, GATM, ACSM2B, CYP2J2, ALDH8A1,
MMUT, PER3, DSG1, F11, SEPHS2, HSD17B13, ITPR2, PROX1, MTSS1, HSDL2, SNED1, ACBD5, MTHFD1, KLF15, APBA1, GPHN, HOMER2, NR3C2, APOF, CPT1A, CHN2, ARHGEF40, SLC27A2, ABCA8, ITGA1,
NADK2, IGF1, CUX2, MTARC2, ENPEP, CLMN, HSD17B6, PPP4R3B, MBL2, ARNT, FAM20A, CYP2C9, SERPINC1, PTMS, PNPO, SLC23A2, SLC25A13, MYORG, BDH1, CTSZ, LPA, DBT, RP4-608O15.3, HS3ST3B1, ADRA1B,
CTSO, SERINC5, IVD, KLF9, CFHR1, NFIB, TNS2, LPIN2, RALGAPA2, MTND4P20, PGM1, PDE3B, SLC22A1, ALDH1L1, MRC1, ADH1B, ALDH6A1, ACSL1, SPTBN2, USF3, ZCCHC14, ALDH4A1, ZHX3, SERPING1, MAOB,
SETBP1, SLC22A25, CLPX, F13B, SMARCA2, ABCA9, CYP2C8, HLF, FAM47E, TAPT1, C4B, PLPP3, HNMT, NDRG2, RBL2, NUGGC, TCEA3, GHR, PAIP2B, MAP3K2, GFRA1, AC005336.4, MTARC1, SOWAHB, SYNPO,
RNF152, ARSD, SEC14L2, ACSM5, CELF1, RPRD2, AADAC, ORMDL3, NID1, AZGP1, INHBC, BOK, SULT2A1, PON1, COL18A1, SEPSECS, UPB1, ZCCHC24, KMO, ITIH4, SLC35D1, CAMKK2, MYRIP, OAF, ZNF385B,
AOX1, SLC26A1, LIPG, LPAL2, CYP4F2, AFM, AGO4, ARG1, CYP2D6, SOX5, C8A, CAT, ACAD10, HRG, CBS, SERPINA11, CIDEB, PIK3AP1, CYP4F11, DBH, IYD, NCOA2, GRAMD1C, CDHR5, SORD
